Organism: Homo sapiens
Source: ChEA3 tissue library, other lower GI
Content: genes co-expressed with the factor in samples of this tissue

Co-expressed genes (300):
MIP, RPRML, AANAT, RP11-552E4.3, LILRA4, CYCSP45, RBMX2P2, AC002984.2, RPS3AP30, PUDPP2, GRK1, SAA3P, RP11-452D2.2, XXBAC-BPG32J3.22, SLC38A12, MAJIN, RPL12P16, SPTLC1P5, GOLGA6D, RP11-421N8.1, RP11-159H3.1, CCNP, BMS1P9, MRPS18AP1, RP11-700P18.2,
RPL7AP60, NBPF13P, RP11-67P15.1, EEF1DP1, RP5-877J2.1, RP11-173G21.1, TGM3, RP11-345J4.3, CTD-2021A8.2, TEX14, MTCYBP16, DDX12P, SCGB3A1, SPDYE7P, C19orf81, CTD-2545M3.6, ALG1L13P, CTD-2384B9.1, SPATA2, POU4F2, SH2D5, VN1R2, RPL31P11, RP11-62H7.2, TNFRSF8,
RP11-15G8.1, FANCD2OS, GGTLC2, NBEAP1, PMAIP1, AP000687.1, VENTX, ACTRT3, AC112497.1, TERT, BMS1P11, RP11-114H24.4, LYSMD4, DLX3, AC009487.6, RP11-347C12.3, RP11-347H15.5, IGDCC3, GOLGA6A, CR1L, SDR42E2, CCDC188, RP11-599B13.9, AARD, AMER3,
BMP2KL, GNB5, NR1I3, XXBAC-BPG111L9.8, FCN3, EPO, UNC93B6, B3GNT6, NRTN, RP11-122G18.7, SEMA6B, POU2F3, DTX2P1, B3GALT1, ADRB2, LDLRAP1, ZMYND15, ASCL5, RPL7AP31, ADORA2A, PROC, CXCL16, ING1, ICAM2, MTND2P16,
MROH8, AC243687.1, FUT8, WASH4P, RP11-244J10.1, CCL22, ESPN, RP11-360D2.2, ACADL, DDX10P1, RP11-12J10.3, RP11-621K7.1, AC073551.1, SLC25A42, AQP5, IPO7P1, RP11-443P15.2, ABCC10, ACTG1P24, F8A2, UBE2NP1, RP11-651P23.2, SYNGR4, EIF3LP3, POPDC1,
SNCB, BDP1P, STK11, RPL23AP77, ARIH2OS, GPR158, RP11-889L3.4, AC007325.3, AC023491.1, RP11-436J20.1, ACTG1P19, CYP4F32P, BORCS5, CYP2B6, NT5C3AP1, NFKB2, INO80B-WBP1, EMC3-AS1, FAM27E3, ZYG11A, RP3-449O17.1, RASA4CP, COX6A1P2, INKA2, NAT16,
DUXAP7, LRRC37A7P, LY6G6C, STARD10, ZNF707, RP11-709A23.2, PBOV1, MAGED4, RP11-613M10.9, TMC6, RP11-325E14.5, TMPRSS11BNL, MAG, RP11-188C12.2, PRADC1P1, SCN5A, GAPDHP72, KLHL32, C19orf67, IKBKGP1, RP11-113D6.10, TESK1, PPP1R10, PMS2P2, IQCN,
RPL35P4, MAST3, ARC, INTS1, ICMT, CTC-444N24.9, LRRC24, PBX2P1, CTD-2651B20.2, PHLPP2, ADAMTSL5, PRKCG, LPO, DNAJC19P5, KB-1683C8.1, CTD-2006C1.10, RP11-348H3.2, GAPDHP31, TLE3, CIAPIN1P, RP11-355O1.7, MTHFD2P1, TMEM31, TACR1, NECAB3,
ZNF716, QPCTL, RPTOR, SLC8B1, RPUSD1, RP11-144L1.8, NUAK2, SP6, MAP3K10, NAGPA, CCDC102A, RP11-229M1.2, DCAF5, RP11-872D17.8, CATSPERH, RP11-490K7.4, CATSPER2P1, ASPHD2, AC012358.4, IL17D, SACK1E, KCNE1, AC093107.7, LMTK3, NCCRP1,
FAM8A6P, NAP1L1P1, GTF2IRD1P1, TLK2P1, CTSLP2, CCDC9, TMEM69, BRSK1, CPAMD8, SYT12, RP11-452K12.6, CTD-2086L14.1, RP11-228M15.1, AMPH, RTEL1-TNFRSF6B, SDAD1P1, VWCE, SNAPC4, CARM1, CSF2RA, CTD-2651B20.5, SLC6A10P, UBBP1, RP11-365F18.3, NPTXR,
FBF1, BRPF3, RARA, RABEP2, RPL7P16, AS3MT, RP11-402J6.3, ECD, KCTD2, RP5-994D16.11, DISP2, FAM53A, BCL2L2-PABPN1, SFXN4, RPSAP70, TDRKH, TTLL4, TBL2, ADAM11, RP1-130H16.18, RAD23A, TMPRSS9, MMP13, CIB2, ADRA2B,
MARK4, EDN2, FAM86GP, EEF1DP4, AKR1E2, TMEM59L, BCRP7, RP11-20L24.1, C8orf44, ACER2, BCDIN3D, E2F3, PITX1, INPP5J, TXNDC11, PLA1A, FBRS, MAML3, SHH, ZNF74, SCN11A, VAV1, SPP2, COL13A1, RP11-81A22.5

Transcription factor: HOXC11 (homeobox C11)
